# Periaqueductal gray

Organism: Mus musculus
Source: Enrichr library Allen Brain Atlas
Set type: genes expressed above or below the brain average in a brain structure
Resource: http://www.brain-map.org/

Up-regulated or higher (301):
Adamts3, Adh4, Agr3, Agrn, Aida, Ak7, Aldoc, Amigo2, Ang, Angpt4, Ankrd24, Ankrd55, Ap1s2, Apln, Aqp2, Arhgap5, Arhgef15, Arl10, Asb4, Ascl1, Asl, Ate1, Atp13a2, Avil, Axin2,
Baiap3, Bbs4, Bend6, Bnc2, C14ORF166, C19ORF40, C19ORF66, C1ORF189, C1qb, C20ORF96, C2ORF40, C2ORF72, C4ORF46, Ca9, Cachd1, Cacna2d2, Calcr, Capsl, Carmil3, Caskin1, Castor2, Cbfb, Cbln4, Ccdc17, Ccdc180,
Ccdc78, Ccl1, Ccl28, Ccndbp1, Cd83, Cdc7, Cdh22, Cdh24, Cdhr2, Cdhr4, Cfap100, Cgref1, Chaf1b, Clcn5, Clcnkb, Cldn7, Col11a1, Col15a1, Col16a1, Corin, Crebl2, Crebzf, Cubn, Cxcl2, Cygb,
Dand5, Ddc, Dgkq, Disp1, Disp2, Dll1, Dmbx1, Dnai3, Dnajc27, Doc2a, Dop1a, Drc11, Dync2h1, Dynlrb2, Dzip3, Ece2, Elp3, Eml2, En1, Enkur, Etfa, Exd1, Fam149a, Fam184a, Fam3b,
Fam89a, Fgd5, Foxf2, Foxi3, Foxj1, Frmpd2, Ftmt, Gatad1, Gch1, Gjd4, Glra2, Glra3, Got1l1, Gpc5, Grb10, Grem2, Grip2, Gsto2, Ngb, Gtpbp8, H2ac15, Hcrtr1, Hdac11, Hdac6, Helt,
Hexim2, Hjurp, Hmgcll1, Hoxb8, Hs6st2, Ibsp, Icmt, Ift81, Ikzf4, Il4ra, Insig1, Kcnh8, KIAA1024L, Klhl1, Lamp3, Lctl, Lefty2, Lhx1, Lims2, Lrrc23, Lrrc36, Lrrc43, Lrrc46, Lrrtm2, Lss,
Ltbp3, Lypd6b, Maob, Map4k2, Mapk15, Ebf3, Mdh2, Mef2a, MGC50722, Mid2, Mpl, Mvk, Mybph, Nbas, Ncam1, Nenf, Nol7, Nova1, Npas1, Npm3, Nrk, Nudt6, Oat, Odad1, Odad2,
Odf4, Ogfod1, Oprd1, Oprl1, Or10q1, Otoa, Pafah1b3, Pank4, Paqr6, Pawr, Pcdhac1, Pcsk6, Pdcl2, Pdlim4, Pdxk, Peg3, Pfdn5, Pgrmc2, Phb1, Pigl, Plscr5, Pmvk, Pnoc, Poc1b, Podxl2,
Poglut1, Polr2m, Postn, Ppil6, Ppp1r27, Prkra, Prmt2, Psme1, Ptchd1, Pygb, Rab9b, Rasgrf2, Rcn2, Rere, Rfx7, Rimklb, Rit2, Rpl37a, Rps17, Rps24, Rps8, Rwdd2a, Saxo4, Cd36, Scgb3a2,
Sec24a, Sema3f, Sema4g, Setdb1, Setx, Sfn, Sh2d7, Slc10a4, Slc17a8, Slc18a2, Slc24a4, Slc2a2, Slc6a11, Slc6a4, Slc8a3, Slitrk6, Sncg, Snrpd2, Sntn, Snx6, Acat2, Spata18, Spin4, Sqle, Srl,
Srpk3, Stk17b, Susd2, Taar5, Tafa5, Tcf7l2, Th, Tlcd2, Tm2d3, Tm4sf1, Tm4sf20, Tmco1, Tmem154, Tmem192, Tmem212, Tmem39a, Tmx4, Tph1, Tph2, Trim21, Trim66, Tspan6, Tsr2, Ttc12, Ttc16,
Ttc21a, Ttll10, Ttll8, Tubgcp3, Tufm, Tyrp1, Uap1l1, Ubap2, Ube2e1, Ubl4b, Uck1, Ucn, Ugt2a2, Ulk4, Unc5cl, Usp29, Vamp4, Vwa3a, Vwa5b2, Wwp2, Xrcc3, Zbtb11, Zcchc12, Zfp521, ZNF773,
Znhit2

Down-regulated or lower (300):
Ppp1r9b, Tssk3, Mob1b, Lcn12, Tipin, MS4A6A, Nxnl1, Mettl6, Asb17, Angptl2, Oc90, Pdzk1ip1, Sp6, Lrp10, C3ORF38, Cd302, Camk1g, Gngt2, Fxyd5, Gdnf, Gba2, Itih2, Zc3hav1, C2, Ugt2a3,
Fance, Sycn, Cass4, Ftsj1, Rpa3, Ptpn6, Dmrt3, Phf21a, Pla2g2c, Tas2r139, Fezf1, Ttl, Xpa, Fhl2, Htr3a, Rasgrp4, Cd4, Isx, Zbtb35, Xpo7, Lyl1, Nfia, ZNF362, Krt28, Atg10,
Eif1ad, Son, Hspb3, Ccdc70, Jund, Nol11, Rtn4rl1, Tmt1b, Sost, Zdhhc4, Hivep3, CYP4A22, Fam98a, Seh1l, Usp13, Uba7, Ccdc148, Slc6a6, Cd5, C3ORF70, Card11, Arhgap22, Gpn2, Etfdh, Mcee,
OR8H1, Ldlrap1, Cox6b2, Plekha1, Gpr152, Prkd3, Prss23, Adi1, Dsg1a, Ccnd2, Pla2g15, Proz, Gfi1, Krt25, Yipf4, Usp1, Cep290, Alox5ap, Crtap, Otol1, Acsm3, Zfp507, Nuak1, Alox12, Wdr41,
Tpp1, Mmp19, Prf1, Olfml2b, Fgl1, Txk, Itpripl1, Tusc2, Il1rap, Fyb2, Prr15, Fam171a2, Marveld2, Rab7b, Itgb3bp, Lum, Rtl3, C8ORF33, Ace2, Spata16, Scamp2, Ccr5, Tmem161b, Htr6, Tor1a,
Coq10b, Dhrs1, Psmd10, Tor1b, Dnajb11, Rgs19, Bcl2l11, Hdac9, Srpx, Glp2r, Il1a, Egln2, Lck, Avpi1, ZNF446, Npas4, Zc3h18, Jarid2, Rrp36, Zbed3, Eif6, Tmem88, Chrng, Cpb2, Atp12a,
Wdr76, Sptlc1, Ambra1, Thrsp, Steap1, Hhipl1, Enam, Nphp1, Cntd1, Uck2, Ush1c, Kera, Yap1, Ttc22, Furin, Cox10, Iqce, Fahd1, Mstn, Mettl14, Tgfb1i1, Hrh1, Rnf40, Adgre1, Spata19,
Coro1a, Ptgr1, Nlrx1, Ppp1r3g, Sap18, Rundc1, Cd226, Tex101, Sorbs2, Luc7l, Pds5b, Reep6, Ermap, F2, Tnfrsf17, P2ry2, Nab2, Nanp, Hycc1, Atp10a, Mepce, Hrh2, Rbp1, Top3b, Mettl13,
Igf2bp3, Csrnp2, Sds, Aoah, Sec16b, Fap, Zcchc24, Gpt, Adrb2, Ssh1, Cdk19, Cchcr1, Tcl1, C11ORF24, Lpar4, Ccdc22, Stn1, Fgd2, Thbs2, Elovl3, Bcl9l, Met, Klhl10, Hyal3, Lap3,
Guca1b, Hmgxb3, Vill, F11r, Yipf7, Cfd, Pik3c2g, Thoc1, Has1, Klhl15, Dpep1, Plcz1, Fbxo6, Tbc1d12, ZNF317, Serpina6, Cinp, Hsd3b1, Pan3, Fbp1, Thop1, Il17rd, Trmt5, Mlec, Bambi,
Ercc4, Ikzf3, Ddit4l, Msh4, Cetn2, Hsd17b13, Aspdh, Creb1, Lpin3, Mia2, Nfxl1, Ankar, HIST1H2BI, Rpl37, Phtf2, Nat8, Nmt2, Zng1, Rfesd, Tcap, Manbal, Parp3, Prokr2, Sult1b1, Acp2,
Ncoa2, Hbp1, Nr1d1, Fgl2, Rpl18a, Spata2l, Ap3s1, Dcbld1, Rc3h1, Gtf2h1, Kng1, Arhgap25, Naalad2, Eif3b, Nkd1, Insm1, Ccr3, Nudt9, Matn1, Rabgap1l, Btn1a1, Vrk2, Mrps12, Cenpl, Antxrl
